Organism: Homo sapiens
Source: Enrichr library Rummagene transcription factors
Set type: gene sets mined from supplementary tables of open-access papers
Resource: https://rummagene.com/

Genes (112):
- DLG2 (discs large MAGUK scaffold protein 2)
- PROSER2 (proline and serine rich 2)
- KLHL1 (kelch like family member 1)
- MRPL15 (mitochondrial ribosomal protein L15)
- BCL11B (BCL11 transcription factor B)
- BTBD9 (BTB domain containing 9)
- HDAC7 (histone deacetylase 7)
- GATA3 (GATA binding protein 3)
- ELP3 (elongator acetyltransferase complex subunit 3)
- CCDC74A (coiled-coil domain containing 74A)
- LYZL2 (lysozyme like 2)
- SAP30BP (SAP30 binding protein)
- VLDLR (very low density lipoprotein receptor)
- HNMT (histamine N-methyltransferase)
- BANK1 (B cell scaffold protein with ankyrin repeats 1)
- NPEPPS (aminopeptidase puromycin sensitive)
- RUNX1 (RUNX family transcription factor 1)
- HMCN1 (hemicentin 1)
- NRIP1 (nuclear receptor interacting protein 1)
- SASH1 (SAM and SH3 domain containing 1)
- MECOM (MDS1 and EVI1 complex locus)
- NR2F2 (nuclear receptor subfamily 2 group F member 2)
- ERH (ERH mRNA splicing and mitosis factor)
- RAD51B (RAD51 paralog B)
- RAI14 (retinoic acid induced 14)
- GREB1 (growth regulating estrogen receptor binding 1)
- RPA3 (replication protein A3)
- TRAPPC9 (trafficking protein particle complex subunit 9)
- AP2S1 (adaptor related protein complex 2 subunit sigma 1)
- FTH1 (ferritin heavy chain 1)
- LYPD6 (LY6/PLAUR domain containing 6)
- PCCB (propionyl-CoA carboxylase subunit beta)
- SLC2A8 (solute carrier family 2 member 8)
- RPRM (reprimo, TP53 dependent G2 arrest mediator homolog)
- KLK13 (kallikrein related peptidase 13)
- ALDH1A3 (aldehyde dehydrogenase 1 family member A3)
- NMD3 (NMD3 ribosome export adaptor)
- PTGFRN (prostaglandin F2 receptor inhibitor)
- LRP1B (LDL receptor related protein 1B)
- CA10 (carbonic anhydrase 10 (inactive))
- SOX13 (SRY-box transcription factor 13)
- ANKRD46 (ankyrin repeat domain 46)
- SLC16A10 (solute carrier family 16 member 10)
- VWC2L (von Willebrand factor C domain containing 2 like)
- ALOX5AP (arachidonate 5-lipoxygenase activating protein)
- SULT2B1 (sulfotransferase family 2B member 1)
- EMP2 (epithelial membrane protein 2)
- ABHD2 (abhydrolase domain containing 2, acylglycerol lipase)
- TMEM64 (transmembrane protein 64)
- NUDT19 (nudix hydrolase 19)
- NDUFAF6 (NADH:ubiquinone oxidoreductase complex assembly factor 6)
- TMEM181 (transmembrane protein 181)
- ST6GALNAC3 (ST6 N-acetylgalactosaminide alpha-2,6-sialyltransferase 3)
- TSHZ3 (teashirt zinc finger homeobox 3)
- PHACTR1 (phosphatase and actin regulator 1)
- CNTNAP4 (contactin associated protein family member 4)
- PAK4 (p21 (RAC1) activated kinase 4)
- PDE4D (phosphodiesterase 4D)
- LCORL (ligand dependent nuclear receptor corepressor like)
- XYLT1 (xylosyltransferase 1)
- ISX (intestine specific homeobox)
- ADAM29 (ADAM metallopeptidase domain 29)
- SEMA3C (semaphorin 3C)
- HDGFL3 (HDGF like 3)
- MMD (monocyte to macrophage differentiation associated)
- LBH (LBH regulator of Wnt signaling pathway)
- HIVEP3 (HIVEP zinc finger 3)
- SIAH2 (siah E3 ubiquitin protein ligase 2)
- STARD13 (StAR related lipid transfer domain containing 13)
- VANGL1 (VANGL planar cell polarity protein 1)
- ESR1 (estrogen receptor 1)
- PLK2 (polo like kinase 2)
- RIN2 (Ras and Rab interactor 2)
- PLEKHB2 (pleckstrin homology domain containing B2)
- CCDC83 (coiled-coil domain containing 83)
- ZMYND11 (zinc finger MYND-type containing 11)
- TSC22D2 (TSC22 domain family member 2)
- CARTPT (CART prepropeptide)
- RNF139 (ring finger protein 139)
- MAGI3 (membrane associated guanylate kinase, WW and PDZ domain containing 3)
- CD55 (CD55 molecule (Cromer blood group))
- PDE1A (phosphodiesterase 1A)
- AIF1L (allograft inflammatory factor 1 like)
- TMC3 (transmembrane channel like 3)
- VAV3 (vav guanine nucleotide exchange factor 3)
- UMPS (uridine monophosphate synthetase)
- NRG3 (neuregulin 3)
- FOS (Fos proto-oncogene, AP-1 transcription factor subunit)
- CASQ2 (calsequestrin 2)
- KCNJ15 (potassium inwardly rectifying channel subfamily J member 15)
- GPR37L1 (G protein-coupled receptor 37 like 1)
- PLCL1 (phospholipase C like 1 (inactive))
- RORB (RAR related orphan receptor B)
- EXOC4 (exocyst complex component 4)
- RHOB (ras homolog family member B)
- PDPR (pyruvate dehydrogenase phosphatase regulatory subunit)
- PLEKHA7 (pleckstrin homology domain containing A7)
- EDN3 (endothelin 3)
- GSE1 (Gse1 coiled-coil protein)
- BMPER (BMP binding endothelial regulator)
- AREG (amphiregulin)
- CCDC74B (coiled-coil domain containing 74B)
- AFAP1 (actin filament associated protein 1)
- AMOTL1 (angiomotin like 1)
- LPP (LIM domain containing preferred translocation partner in lipoma)
- SHH (sonic hedgehog signaling molecule)
- CALML3 (calmodulin like 3)
- LYZL1 (lysozyme like 1)
- ABCA13 (ATP binding cassette subfamily A member 13)
- RALGAPA2 (Ral GTPase activating protein catalytic subunit alpha 2)
- NHLH2 (nescient helix-loop-helix 2)
- KALRN (kalirin RhoGEF kinase)

Set: PMC4082627-12864 2014 6197 MOESM8 ESM.xlsx-ER GATA3-Nearest Ensembl GATA3
Study: PMC4082627
